Gene list: Sst+ GABAergic Neuron 2 CL0000617
Species: Homo sapiens
Database: Enrichr library Azimuth Cell Types 2021
Set type: marker genes of a cell type
Resource: https://azimuth.hubmapconsortium.org/

Genes (10):
SST, TPH2, NMU, FLT3, RCAN3, HS6ST3, FAM89A, HTR4, EPHA6, VWC2
